Organism: Homo sapiens
Source: DGIdb

Targets (4):
- CHRM5 (cholinergic receptor muscarinic 5): inhibitor; GuideToPharmacology
- CHRM2 (cholinergic receptor muscarinic 2): inhibitor; GuideToPharmacology
- CHRM3 (cholinergic receptor muscarinic 3): inhibitor; GuideToPharmacology
- CHRM4 (cholinergic receptor muscarinic 4): inhibitor; GuideToPharmacology

Compound: SILAHEXOCYCLIUM
